Organism: Nakaseomyces glabratus CBS 138
Source: Gene Ontology annotations
Aspect: biological process
Evidence codes: IMP mutant phenotype

Genes annotated directly (2):
- NTH1: acts upstream of or within, IMP PMID:39853120
- TPS2 (trehalose-phosphatase TPS2): acts upstream of or within, IMP PMID:39853120

GO term: carbohydrate utilization
A series of processes that forms an integrated mechanism by which a cell or an organism detects the depletion of primary carbohydrate sources,usually glucose, and then activates genes to scavenge the last traces of the primary carbohydrate source and to transport and metabolize alternate carbohydrate sources. The utilization process begins when the cell or organism detects carbohydrate levels, includes the activation of genes whose products detect, transport or metabolize carbohydrates, and ends when the carbohydrate is incorporated into the cell or organism's metabolism.
Identifier: GO:0009758
Parent terms: is a response to nutrient levels
